Organism: Homo sapiens
Source: Comparative Toxicogenomics Database

Marker or mechanism genes (5):
- CTNNA2 (catenin alpha 2): PMID 30013181
- LAMB1 (laminin subunit beta 1): OMIM 615191
- NDE1 (nudE neurodevelopment protein 1): OMIM 614019
- PAFAH1B1 (platelet activating factor acetylhydrolase 1b regulatory subunit 1): OMIM 607432
- TMTC3 (transmembrane O-mannosyltransferase targeting cadherins 3): OMIM 617255

Disease: Lissencephaly
Identifier: MESH:D054082
